microRNA set: extrinsic component of membrane (GO:0019898)
Species: Mus musculus
Database: miEAA, GO Annotations indirect mature

microRNAs (82):
mmu-let-7b-5p, mmu-miR-101a-3p, mmu-miR-101b-3p, mmu-miR-1192, mmu-miR-1198-5p, mmu-miR-124-3p, mmu-miR-1264-3p, mmu-miR-128-3p, mmu-miR-129-5p, mmu-miR-136-5p, mmu-miR-144-3p, mmu-miR-148a-3p, mmu-miR-148b-3p, mmu-miR-149-5p, mmu-miR-152-3p, mmu-miR-155-5p, mmu-miR-15a-5p, mmu-miR-15b-5p, mmu-miR-16-5p, mmu-miR-17-5p, mmu-miR-183-5p, mmu-miR-1906, mmu-miR-1907, mmu-miR-1912-3p, mmu-miR-1927,
mmu-miR-1955-3p, mmu-miR-195a-5p, mmu-miR-19b-3p, mmu-miR-1b-5p, mmu-miR-20a-5p, mmu-miR-218-5p, mmu-miR-223-3p, mmu-miR-24-3p, mmu-miR-26a-5p, mmu-miR-297b-3p, mmu-miR-298-5p, mmu-miR-301b-3p, mmu-miR-3059-5p, mmu-miR-3065-5p, mmu-miR-30e-5p, mmu-miR-322-5p, mmu-miR-329-3p, mmu-miR-342-3p, mmu-miR-3473c, mmu-miR-34b-5p, mmu-miR-362-3p, mmu-miR-362-5p, mmu-miR-377-3p, mmu-miR-425-5p, mmu-miR-448-3p,
mmu-miR-452-5p, mmu-miR-466a-3p, mmu-miR-466b-3p, mmu-miR-466c-3p, mmu-miR-466d-3p, mmu-miR-466d-5p, mmu-miR-466e-3p, mmu-miR-466f-3p, mmu-miR-466h-3p, mmu-miR-466i-3p, mmu-miR-466i-5p, mmu-miR-466k, mmu-miR-466l-5p, mmu-miR-466m-3p, mmu-miR-466n-3p, mmu-miR-466n-5p, mmu-miR-466o-3p, mmu-miR-466p-3p, mmu-miR-466q, mmu-miR-467g, mmu-miR-495-3p, mmu-miR-497a-5p, mmu-miR-511-5p, mmu-miR-5119, mmu-miR-532-5p,
mmu-miR-669d-5p, mmu-miR-669f-3p, mmu-miR-709, mmu-miR-758-3p, mmu-miR-7b-5p, mmu-miR-804, mmu-miR-9-5p
